Phenotype: VUM1 neuron
Species: Drosophila melanogaster
Database: FlyBase phenotype annotations (phenotypic class, or the anatomical structure affected)

Genes whose perturbation gives this phenotype (1):
- repo (reversed polarity): repo<EX52> PMID:7768175; repo<EX84> PMID:7768175; repo<00692> PMID:7768175
